Organism: Mus musculus
Source: Mouse Genome Informatics, Mammalian Phenotype annotations of single-gene genotypes

Genes whose perturbation gives this phenotype (9):
- Il18bp (interleukin 18 binding protein): Il18bp<tm1.1(KOMP)Vlcg>/Il18bp<tm1.1(KOMP)Vlcg> PMID:29295842
- Nlrp3 (NLR family, pyrin domain containing 3): Nlrp3<tm3.1Hhf>/Nlrp3<+> PMID:22558291
- Prf1 (perforin 1 (pore forming protein)): Prf1<tm1Sdz>/Prf1<tm1Sdz> PMID:15069016
- Krt1 (keratin 1): Krt1<tm1Tmm>/Krt1<tm1Tmm> PMID:23132931
- Il1r1 (interleukin 1 receptor, type I): Il1r1<tm1Imx>/Il1r1<tm1Imx> PMID:11994477
- C1qtnf4 (C1q and tumor necrosis factor related protein 4): C1qtnf4<em1Smoc>/C1qtnf4<em1Smoc> PMID:33080044
- Ctse (cathepsin E): Ctse<tm1Kjy>/Ctse<tm1Kjy> PMID:14769879
- Casp12 (caspase 12): Casp12<tm1Dwni>/Casp12<tm1Dwni> PMID:16625199
- Slc33a1 (solute carrier family 33 (acetyl-CoA transporter), member 1): Slc33a1<tm1.1Lpu>/Slc33a1<+> PMID:24828632

Phenotype: increased circulating interleukin-18 level
increase in the amount in the blood of a cytokine which enhances the cytotoxic activity of NK cells and cytotoxic T-cells and appears to play a role both as neuroimmunomodulator and in the induction of mucosal immunity
Identifier: MP:0008635
Synonyms: increased circulating IFN-gamma inducing factor level; increased circulating IL-18 level; increased circulating IL18 level; increased circulating interferon-gamma inducing factor
Parent terms: is a abnormal circulating interleukin-18 level; is a increased circulating interleukin level
